# H322 Secretory Unclassified 30609389

Organism: Homo sapiens
Source: Enrichr library SubCell BarCode
Set type: proteins located in a subcellular compartment
Resource: http://www.subcellbarcode.org/

Genes (653):
ABCA1, ABCA7, ABCD4, ABHD17B, ACBD5, ACP3, ACVR1, ACVR2A, ACVR2B, ADAM17, ADAM19, ADAM28, ADCY7, ADGRE5, ADGRG1, ADGRL1, ADIPOR1, AGBL5, AGPAT1, AKAP1, ALG12, ALG14, ANKEF1, ANKRD46, ANO1,
ANTXR1, AP2A1, AP2B1, AP2M1, APOB, APOD, APOM, AREL1, ARG1, ARHGEF17, ARHGEF3, ARHGEF39, ARMC5, ARSJ, ASPNAT, ATF6B, ATP6V0C, AURKAIP1, B3GALNT2, B3GALT4, B3GAT3, B3GNT5, B4GALT2, B4GALT3, BAIAP2L1,
BAMBI, BBC3, BMPR1B, BTBD6, BTG3, C2CD2, C2CD2L, C4BPA, C4BPB, C6orf120, CABLES1, CABLES2, CADM4, CAMP, CATSPER1, CCL22, CCNG2, CCSER1, CD109, CD151, CD44, CD55, CD59, CD5L, CD81,
CD9, CDCP1, CDH3, CDK17, CDKAL1, CDKL5, CDON, CEACAM1, CEACAM5, CELSR1, CELSR2, CEMIP, CEMIP2, CEP290, CEP57L1, CEP68, CEP78, CHID1, CHMP6, CHP1, CHRM4, CHRNA5, CHST11, CHST12, CHST15,
CHST6, CISD2, CLCN2, CLDND1, CLEC2B, CLN3, CNIH4, CNOT1, CNTNAP3, CORO2B, CP, CRACR2B, CRB3, CREB3L2, CREBZF, CREG2, CRIM1, CROT, CSNK1D, CSNK1G2, CTDNEP1, CTDSP2, CTDSPL, CTHRC1, CXCL16,
CYB5A, CYB5D2, CYBA, CYP2U1, CYP4F22, DAD1, DAPK1, DBN1, DDR1, DDX28, DENND2B, DEPDC1B, DESI2, DGCR2, DHCR7, DHRS13, DHRS7B, DHRSX, DLAT, DLG3, DLX5, DNAJC15, DNAJC25, DOCK6, DPM1,
DSC2, DSC3, DST, DUSP22, DUSP5, DVL1, EFNA5, EFNB1, EGFL7, EIF4E3, ELOVL6, EMP2, ENG, ENPP4, ENTPD2, ENTPD8, ENTREP3, EPDR1, EPHA7, EPHB4, ERBB3, ERG28, ERMAP, ERN2, ESAM,
EVA1A, EVA1B, EVC, EXT1, EXTL2, F10, F2, FAABTP, FADS3, FAM171A1, FAM241B, FAM8A1, FAR1, FBXL2, FBXL20, FBXO34, FDFT1, FGR, FIBCD1, FLG2, FLOT2, FLRT1, FLVCR2, FMNL3, FNDC10,
FRK, FRMD8, FURIN, FZD2, FZD3, GADD45GIP1, GARRE1, GNL3L, GPAA1, GPR19, GPRC5C, GPRIN1, GRAMD1B, GRAMD1C, GRAMD2B, GRK6, GTPBP10, HACD1, HAS3, HBEGF, HCAR2, HHAT, HINT3, HLA-F, HPR,
HRH1, HSD17B11, HSD17B12, HYAL2, HYCC2, ICAM1, ICMT, ICOSLG, IFITM10, IFNGR1, IFNGR2, IGFALS, IGFBP3, IGHM, IGSF3, IKZF2, IL17RA, IL17RB, IL1RAP, IL4I1, ILDR1, ITGA1, ITGA3, ITGA5, ITGAV,
ITIH2, ITPRIPL2, JAK2, JCHAIN, JMJD8, KCNQ5, KDELR3, KDF1, KIAA0319, KLKB1, KRT10, KRT3, KRT4, KRT5, KRT75, KRT76, KRT77, KRT78, LAMA3, LAMA5, LAMB1, LAMB2, LAMB4, LAPTM4A, LCLAT1,
LEF1, LEPROT, LGALS1, LGALS9, LHFPL2, LMF1, LMF2, LMTK2, LRATD2, LRCH4, LRIG1, LRIG2, LRIG3, LRP11, LRP12, LRRC59, LRRC75A, LRRN2, LSS, LTAP1, LYPD6B, MAN2A2, MAP3K1, MAP3K9, MARK4,
MBOAT1, MDGA1, MEGF8, MELTF, MERTK, MET, MFAP3L, MINDY2, MKS1, MPDU1, MPDZ, MPHOSPH9, MPP2, MPPE1, MPZL2, MRM3, MRPL11, MRPL13, MRPL20, MRPL23, MRPL24, MRPL41, MRPL45, MRPL46, MRPL47,
MRPL49, MRPL52, MRPL54, MRPL57, MRPL58, MRPS14, MRPS18A, MRPS25, MRPS6, MSANTD3, MT-ATP6, MT-CYB, MUC1, MYADM, MYLIP, MYOF, N4BP3, NAPA, NCS1, NFATC1, NHS, NIPAL2, NPC1L1, NPNT, NPR3,
NR2C2, NRCAM, NRP1, NT5E, NTN4, OAF, OFD1, OR10K2, OSBPL10, OSBPL5, OSBPL9, OSMR, OTULINL, PANX2, PATJ, PCDHA13, PCDHGA3, PCNX1, PDE3B, PDZD8, PEMT, PEX11A, PEX11B, PEX11G, PEX12,
PEX14, PEX2, PEX3, PEX6, PGAP3, PGAP6, PGM5, PIGK, PIGL, PIGO, PIGT, PIGU, PIGW, PKN3, PKP3, PLCD1, PLEKHG3, PLEKHG6, PLEKHH3, PLEKHN1, PLK1, PLPP3, PLPP6, PLTP, PLXNB2,
PLXND1, PMAIP1, PNKD, PNPLA6, POC1A, PODXL, POMGNT2, POMT1, PPFIA4, PRADC1, PRELID1, PRKCH, PRNP, PROM2, PROS1, PRSS12, PRSS8, PSEN1, PSKH1, PTAFR, PTGFRN, PTP4A3, PTPN13, PTPRH, PTRH2,
PTTG1IP, PXMP2, RAB11FIP2, RAB12, RAB13, RAB22A, RAB32, RAB34, RAB38, RAB3A, RAB5B, RABL3, RAC3, RAI14, RALA, RALB, RAP1B, RASEF, RCE1, RDH14, RELT, RFFL, RHBDD1, RHOA, RHOD,
RHOF, RHOQ, RIC1, RITA1, RNF11, RNF145, RNF19B, RNF223, RNF26, RNF44, ROBO1, ROR1, RP2, RPL38, RPUSD4, RRAS, RRAS2, RSPRY1, RTN4R, RTN4RL2, S1PR2, S1PR3, SACK1H, SARAF, SARS2,
SCAMP4, SCARB1, SCCPDH, SCFD2, SDC4, SEC61A2, SEC61B, SEC62, SEL1L3, SEMA4C, SEMA5A, SEMA7A, SERPINE2, SFT2D2, SGSM3, SH3TC1, SHISA9, SIAE, SIGMAR1, SIRPA, SLC12A6, SLC15A2, SLC16A9, SLC19A2, SLC1A3,
SLC1A6, SLC20A1, SLC22A23, SLC22A4, SLC22A5, SLC26A11, SLC27A1, SLC2A12, SLC30A1, SLC35A3, SLC35D1, SLC35D2, SLC35E3, SLC35F3, SLC35H1, SLC38A1, SLC38A2, SLC38A7, SLC39A13, SLC39A14, SLC39A3, SLC39A9, SLC43A2, SLC44A2, SLC44A3,
SLC46A1, SLC50A1, SLC67A1, SLC67A2, SLC7A1, SLC9B2, SLC9D1, SLITRK5, SMIM1, SMIM8, SMPDL3B, SMURF1, SNAP47, SNX16, SNX19, SNX30, SNX7, SPINT1, SPRED2, SRCIN1, SREBF1, ST14, ST3GAL3, ST7, STEAP3,
STIM1, STING1, STK16, STPG1, STRA6, STX3, STXBP3, SURF4, SUSD5, SVIL, SYT8, TBC1D10A, TBC1D10B, TBC1D20, TBC1D30, TBL2, TC2N, TCTN2, TDRKH, TEFM, TESK1, THSD4, TLCD1, TM2D2, TMBIM1,
TMC5, TMC7, TMCC3, TMCO1, TMED1, TMED10, TMED3, TMED5, TMEM109, TMEM129, TMEM131, TMEM135, TMEM161A, TMEM18, TMEM205, TMEM258, TMEM33, TMEM35B, TMEM38A, TMEM69, TMEM92, TMX1, TNFRSF11A, TNFRSF12A, TNFRSF19,
TOB2, TP53I11, TPGS1, TRAF4, TRAM1L1, TRIM4, TRIP11, TSPAN10, TSPAN11, TSPAN15, TSPAN5, TTC7B, TTLL5, TTLL9, TUSC3, TWNK, TYK2, UBAC2, UBTD1, UBTD2, ULBP1, ULBP3, UNC5B, UPK1B, USP20,
USP43, USP54, UST, VASN, VEPH1, VGF, VIPR1, VMA12, VMA21, VPS13A, VSIG10L, VTCN1, WDFY4, WDR90, WFS1, WNT7B, WWOX, XPR1, YES1, ZDHHC12, ZDHHC17, ZMYM1, ZNF226, ZNF234, ZNF317,
ZNF324, ZNF615, ZNF780B
